Modrasone
Homo sapiens, DSigDB

Evidence: PubChem bioassay activity

Targets (2):
- NR3C1 (nuclear receptor subfamily 3 group C member 1): Potency 0.0204 uM; Ratio Potency (uM) 0.0228564 uM
- AR (androgen receptor): Potency 0.0403 uM; Potency 0.1442 uM; Ratio Potency (uM) 0.188658 uM
